# Bardet-Biedl syndrome 1

Organism: Rattus norvegicus
Source: Rat Genome Database disease ontology annotations
Evidence codes: ISO sequence orthology; ISS sequence or structural similarity

A Bardet-Biedl syndrome that has material basis in homozygous mutation in the BBS1 gene on chromosome 11q13.

Genes annotated directly (11):
- Arl6 (ARF like GTPase 6): ISO from CTD; ISO from OMIM; ISO from ClinVar PMID:15258860
- Bbs1 (Bardet-Biedl syndrome 1): ISO from CTD; ISO from OMIM; ISO from ClinVar PMID:10564830; 2 more
- Bbs10 (Bardet-Biedl syndrome 10): ISO from ClinVar PMID:25741868
- Bbs12 (Bardet-Biedl syndrome 12): ISO from ClinVar PMID:20498079
- Bbs2 (Bardet-Biedl syndrome 2): ISO from ClinVar PMID:21642631
- Bbs4 (Bardet-Biedl syndrome 4): ISO from ClinVar PMID:20177705
- Bbs9 (Bardet-Biedl syndrome 9): ISO from ClinVar PMID:23757202
- Ccdc28b (coiled coil domain containing 28B): ISO from CTD; ISO from OMIM; ISO from ClinVar PMID:25741868
- Mkks (MKKS centrosomal shuttling protein): ISO from ClinVar
- Stx3 (syntaxin 3): ISO PMID:26216965
- Stxbp1 (syntaxin binding protein 1): ISO PMID:26216965

Identifier: DOID:0110123
Synonyms: Bardet-Biedl syndrome type 1; BBS1; BBS1-RELATED CILIOPATHY; BBS1-RELATED CONDITION
Parent terms: is a Bardet-Biedl syndrome
Child terms with annotated genes: Bardet-Biedl Syndrome 1/2, Digenic (1)
